Organism: Saccharomyces cerevisiae S288C
Source: Alliance of Genome Resources disease annotations
Evidence codes: IEA electronic annotation

Associated genes (1):
- SEN54 (tRNA splicing endonuclease subunit SEN54): implicated via orthology, IEA based on TSEN54 (Hsa), Tsen54 (Dme)

Disease: pontocerebellar hypoplasia type 4
A pontocerebellar hypoplasia that is characterized by progressive microcephaly, hypertonia, myoclonus, seizure and early lethality, has material basis in autosomal recessive inheritance of mutation in the TSEN54 gene.
Identifier: DOID:0060273
Synonyms: fatal infantile encephalopathy with olivopontocerebellar hypoplasia; olivopontocerebellar hypoplasia lethal type; PCH4; Young McKeever Squier syndrome
Parent terms: is a pontocerebellar hypoplasia
